GO term: formate transmembrane transporter activity
Species: Danio rerio
Database: Gene Ontology annotations
Description: Enables the transfer of formate from one side of a membrane to the other. Formate is also known as methanoate, the anion HCOO- derived from methanoic (formic) acid.
Identifier: GO:0015499
Synonyms: formate uptake permease activity
Parent terms: is a monocarboxylic acid transmembrane transporter activity
Aspect: molecular function
Evidence codes: IDA direct assay

Genes annotated directly (1):
- slc26a5 (solute carrier family 26 member 5): enables, IDA PMID:22399806
